# hemangioblastoma

Organism: Caenorhabditis elegans
Source: Alliance of Genome Resources disease annotations
Evidence codes: IEA electronic annotation

A benign tumor of the nervous system that may occur sporadically or in association with VON HIPPEL-LINDAU DISEASE. It accounts for approximately 2% of intracranial tumors, arising most frequently in the cerebellar hemispheres and vermis. Histologically, the tumors are composed of multiple capillary and sinusoidal channels lined with endothelial cells and clusters of lipid-laden pseudoxanthoma cells. Usually solitary, these tumors can be multiple and may also occur in the brain stem, spinal cord, retina, and supratentorial compartment. Cerebellar hemangioblastomas usually present in the third decade with INTRACRANIAL HYPERTENSION, and ataxia. (From DeVita et al., Cancer: Principles and Practice of Oncology, 5th ed, pp2071-2)

Associated genes (1):
- lin-12 (lin-12/Notch intracellular domain): marker via orthology, IEA based on NOTCH4 (Hsa)

Further genes annotated to more specific terms (6):
- cat-1 (Major facilitator superfamily (MFS) profile domain-containing protein)
- cyd-1 (G1/S-specific cyclin-D)
- hif-1 (Hypoxia-inducible factor 1;PAS domain-containing protein)
- vhl-1 (von Hippel-Lindau tumor suppressor homolog)
- zmp-5 (Peptidase metallopeptidase domain-containing protein)
- zmp-6 (Peptidase metallopeptidase domain-containing protein)

Identifier: DOID:5241
Synonyms: capillary hemangioblastoma; hemangioblastomas; Multiple Hemangioblastoma; multiple hemangioblastomas
Parent terms: is a hemangioma; is a capillary hemangioma
Child terms with annotated genes: von Hippel-Lindau disease (6)
